Organism: Drosophila melanogaster
Source: Alliance of Genome Resources curated wild-type expression

Genes expressed here (2):
- so (sine oculis): (embryonic stage 12, in situ reporter) PMID:18089014; (embryonic stage 11, in situ reporter) PMID:18089014
- tll (tailless): (embryonic stage 10, in situ reporter) PMID:12835380; (embryonic stage 11, in situ reporter) PMID:12835380

Structure: Pcd17 neuroblast
Neuroblast 17 of the dorsal central protocerebrum.
Identifier: FBbt:00005994
Parent terms: is a dorsal central protocerebral neuroblast
